# CUAGAAA

Organism: Homo sapiens
Source: miEAA, miRBase Seed family mature

microRNAs (2):
- hsa-miR-6508-5p
- hsa-miR-8067
